# PMC8713701-Table 1.xlsx-Supplement Table17-Supplement Table 17 The Top 30 Up-Regulated Genes In Each Molecular Cluster Of TCGA Cohort

Organism: Homo sapiens
Source: Enrichr library Rummagene signatures
Set type: gene sets mined from supplementary tables of open-access papers
Resource: https://rummagene.com/

Labelled up (60):
- ACE2 (angiotensin converting enzyme 2)
- ALDOB (aldolase, fructose-bisphosphate B)
- AQP9 (aquaporin 9)
- C1R (complement C1r)
- C1S (complement C1s)
- CA4 (carbonic anhydrase 4)
- CXCL5 (C-X-C motif chemokine ligand 5)
- CXCL6 (C-X-C motif chemokine ligand 6)
- CYP4A11 (cytochrome P450 family 4 subfamily A member 11)
- CYP4A22 (cytochrome P450 family 4 subfamily A member 22)
- EFNA5 (ephrin A5)
- F2 (coagulation factor II, thrombin)
- FGA (fibrinogen alpha chain)
- FGB (fibrinogen beta chain)
- FGG (fibrinogen gamma chain)
- GFPT2 (glutamine--fructose-6-phosphate transaminase 2)
- GPR15LG (G protein-coupled receptor 15 ligand)
- HAO2 (hydroxyacid oxidase 2)
- HMGCS2 (3-hydroxy-3-methylglutaryl-CoA synthase 2)
- HP (haptoglobin)
- HPR (haptoglobin-related protein)
- IGFBP1 (insulin like growth factor binding protein 1)
- IL1R2 (interleukin 1 receptor type 2)
- IL20RB (interleukin 20 receptor subunit beta)
- KRT19 (keratin 19)
- LBP (lipopolysaccharide binding protein)
- MIOX (myo-inositol oxygenase)
- MMP7 (matrix metallopeptidase 7)
- MYL3 (myosin light chain 3)
- NAT8 (N-acetyltransferase 8 (putative))
- NAT8B (N-acetyltransferase 8B (putative, gene/pseudogene))
- NPR3 (natriuretic peptide receptor 3)
- PCK1 (phosphoenolpyruvate carboxykinase 1)
- PLTP (phospholipid transfer protein)
- PPP1R1A (protein phosphatase 1 regulatory inhibitor subunit 1A)
- RARRES1 (retinoic acid receptor responder 1)
- REN (renin)
- SAA1 (serum amyloid A1)
- SAA2 (serum amyloid A2)
- SCGN (secretagogin, EF-hand calcium binding protein)
- SLC13A1 (solute carrier family 13 member 1)
- SLC16A12 (solute carrier family 16 member 12)
- SLC17A1 (solute carrier family 17 member 1)
- SLC17A3 (solute carrier family 17 member 3)
- SLC22A12 (solute carrier family 22 member 12)
- SLC22A6 (solute carrier family 22 member 6)
- SLC27A2 (solute carrier family 27 member 2)
- SLC5A1 (solute carrier family 5 member 1)
- SLC5A8 (solute carrier family 5 member 8)
- SLC6A18 (solute carrier family 6 member 18)
- SLC6A19 (solute carrier family 6 member 19)
- SLPI (secretory leukocyte peptidase inhibitor)
- SPINK13 (serine peptidase inhibitor Kazal type 13)
- SPOCK1 (SPARC (osteonectin), cwcv and kazal like domains proteoglycan 1)
- SST (somatostatin)
- STEAP3 (STEAP3 metalloreductase)
- TGFBI (transforming growth factor beta induced)
- TMEM174 (transmembrane protein 174)
- TMEM72 (transmembrane protein 72)
- WDR72 (WD repeat domain 72)

Study: PMC8713701
